Gene set: PMC9528698-NIHMS1835045-supplement-Supp Table 35 10.Xlsx-Control TTN-Gene TTN
Species: Homo sapiens
Database: Enrichr library Rummagene kinases
Study: PMC9528698
Set type: gene sets mined from supplementary tables of open-access papers
Resource: https://rummagene.com/

Genes (56):
- A2M (alpha-2-macroglobulin)
- C7 (complement C7)
- CACHD1 (cache domain containing 1)
- CCL2 (C-C motif chemokine ligand 2)
- CD34 (CD34 molecule)
- CIITA (class II major histocompatibility complex transactivator)
- CLVS1 (clavesin 1)
- COL15A1 (collagen type XV alpha 1 chain)
- COL1A2 (collagen type I alpha 2 chain)
- CSGALNACT1 (chondroitin sulfate N-acetylgalactosaminyltransferase 1)
- CXCL12 (C-X-C motif chemokine ligand 12)
- DACH1 (dachshund family transcription factor 1)
- DYNLT5 (dynein light chain Tctex-type family member 5)
- EMCN (endomucin)
- EPSTI1 (epithelial stromal interaction 1)
- FAM13C (family with sequence similarity 13 member C)
- GBP1 (guanylate binding protein 1)
- GBP2 (guanylate binding protein 2)
- GBP3 (guanylate binding protein 3)
- GIMAP6 (GTPase, IMAP family member 6)
- GIMAP7 (GTPase, IMAP family member 7)
- GNA14 (G protein subunit alpha 14)
- GRXCR2 (glutaredoxin and cysteine rich domain containing 2)
- HMCN1 (hemicentin 1)
- IDO1 (indoleamine 2,3-dioxygenase 1)
- IFI44L (interferon induced protein 44 like)
- IL15 (interleukin 15)
- KITLG (KIT ligand)
- LAMA3 (laminin subunit alpha 3)
- LAP3 (leucine aminopeptidase 3)
- LDB2 (LIM domain binding 2)
- LPAR6 (lysophosphatidic acid receptor 6)
- MEOX1 (mesenchyme homeobox 1)
- PARP14 (poly(ADP-ribose) polymerase family member 14)
- PKP4 (plakophilin 4)
- PLCB1 (phospholipase C beta 1)
- PLCG2 (phospholipase C gamma 2)
- PPM1H (protein phosphatase, Mg2+/Mn2+ dependent 1H)
- PTCHD4 (patched domain containing 4)
- PYGL (glycogen phosphorylase L)
- RAMP3 (receptor activity modifying protein 3)
- RASGRP3 (RAS guanyl releasing protein 3)
- REEP2 (receptor accessory protein 2)
- S100A4 (S100 calcium binding protein A4)
- SLC6A6 (solute carrier family 6 member 6)
- SLC9C1 (solute carrier family 9 member C1)
- SLFN12 (schlafen family member 12)
- SLFN12L (schlafen family member 12 like)
- ST8SIA4 (ST8 alpha-N-acetyl-neuraminide alpha-2,8-sialyltransferase 4)
- STXBP6 (syntaxin binding protein 6)
- TBX3 (T-box transcription factor 3)
- THSD7A (thrombospondin type 1 domain containing 7A)
- TM4SF1 (transmembrane 4 L six family member 1)
- TNC (tenascin C)
- TNFSF10 (TNF superfamily member 10)
- ZNF608 (zinc finger protein 608)
